# BLZF1

Organism: Homo sapiens
Source: Harmonizome dataset Pathway Commons Protein-Protein Interactions
Set type: interacting protein
Association: protein-protein associations from low-throughput or high-throughput protein-protein interaction data
Measurement: association by data aggregation

basic leucine zipper nuclear factor 1.  (NCBI Entrez Gene Database, 8548)

Genes (25):
CKS2, EIF2S1, EIF2S2, EWSR1, GORASP2, HCLS1, HNF4A, ILF3, KDM1A, MAPK1, MAPK3, MAX, MYC, PRKAB2, PRKDC, PRMT6, RAB2A, RNF146, SRA1, SUV39H2, TNKS, UBC, XRCC5, ZNF410, ZZZ3

Link: http://www.ncbi.nlm.nih.gov/gene/8548
